Organism: Homo sapiens
Source: miEAA, miRPathDB GO Biological process mature

microRNAs (1):
- hsa-miR-605-3p

microRNA set: interleukin-13 production
